microRNA set: developmental process (GO:0032502)
Species: Mus musculus
Database: miEAA, GO Annotations indirect mature

microRNAs (41):
mmu-miR-1264-3p, mmu-miR-129-1-3p, mmu-miR-129-2-3p, mmu-miR-129-5p, mmu-miR-1905, mmu-miR-204-5p, mmu-miR-211-5p, mmu-miR-24-3p, mmu-miR-297b-3p, mmu-miR-3064-5p, mmu-miR-3085-3p, mmu-miR-3087-3p, mmu-miR-3097-3p, mmu-miR-3106-5p, mmu-miR-323-3p, mmu-miR-329-3p, mmu-miR-343, mmu-miR-344d-3p, mmu-miR-344e-3p, mmu-miR-3473d, mmu-miR-362-3p, mmu-miR-369-3p, mmu-miR-374b-5p, mmu-miR-377-3p, mmu-miR-410-3p,
mmu-miR-466a-3p, mmu-miR-466b-3p, mmu-miR-466c-3p, mmu-miR-466d-3p, mmu-miR-466e-3p, mmu-miR-466n-3p, mmu-miR-466p-3p, mmu-miR-467g, mmu-miR-544-5p, mmu-miR-546, mmu-miR-590-3p, mmu-miR-667-3p, mmu-miR-669m-3p, mmu-miR-674-5p, mmu-miR-717, mmu-miR-881-3p
